Organism: Mus musculus
Source: Enrichr library Allen Brain Atlas
Set type: genes expressed above or below the brain average in a brain structure
Resource: http://www.brain-map.org/

Up-regulated or higher (301):
Asb6, Casp8ap2, ZNF502, Aanat, Acrbp, Kcp, Il15ra, Adam19, Lvrn, Pts, Cnih3, Rpap1, Il12rb1, Anxa4, Ttc34, Taf13, Lrriq4, Gfus, Lcn10, Tlr5, Cndp1, Pou4f1, Hmx1, Hoxb5, Gabra2,
Glt1d1, Cnot6, Xkr9, Ccr6, Cyp2r1, Pcdhb2, Paqr3, Ing1, Mmp27, Snx8, Unc93a, Asb2, Hoxc6, A4galt, Pigx, Tcfl5, Lgsn, Mat1a, Cenpp, Foxi1, Dennd2c, Cdca4, Ggn, Lgals1, Slc11a2,
Prkd1, Agpat3, Msgn1, Cln8, Prss42, Kcna7, Gpr157, Taf1d, Hoxb6, Etv3, Olfm4, Armcx5, Tbx15, Eif4enif1, Dpysl4, Capn1, SERPINA3, Abca7, Fam170b, Slc4a8, Pikfyve, Atp1b4, C9ORF173, Kcna10, Nr1h3,
Adcy10, Fktn, Nfatc2ip, TAS2R1, Gpr108, Ptpn7, Lhx5, Slc22a15, Ccdc34, Cradd, Klf1, Gba1, Dnajb7, Stk32a, Creb3l1, Adcy7, C16ORF58, Lcmt2, Tigd4, Mrpl19, Myh13, Xpnpep2, Tbx21, Tshb, Fgf20,
Hspb1, Parp16, Myc, Kremen2, Tent5d, Shq1, Edem1, Aass, Trpv1, Tssc4, Sec16b, Amn, Galnt12, Sit1, Pcbp3, Nfe2l2, Cenpk, Slc5a6, Rtkn, Itpr3, ZNF408, Gemin5, Abtb2, Troap, Taar9,
H3c8, Rab32, Kcnj8, Rsad2, Nrf1, Esyt1, Slc6a16, Gcnt3, Med8, Wnt10b, Mos, Wif1, C7ORF31, Ocm, Cpt1a, Gal, St8sia4, Tas1r3, Plcd4, Tprkb, Iho1, Tnni3, Eps8l3, Prkab1, Mrap2,
Sdr16c5, Mki67, E4f1, P2rx3, Lmo2, Pax7, Nod2, Snx22, Rgsl1, Ubqlnl, Srprb, Or52l1, Ikzf1, Ly75, Nmu, Rims4, Herc6, Top2a, Spint4, Entrep1, Slc12a8, Prrx2, Pam16, Stil, Dynlt2b,
Lipt2, Cnr2, Npc1l1, F11, Dkk4, Vsx2, Pkd1l3, Abcc2, Ghrh, Klhl15, Bmpr1b, Plk3, Itgax, Krt81, Bpifa3, Wnt8b, Grin3b, Pou4f3, Nfam1, Ptpn18, C16ORF62, Palb2, Il17f, Ano2, Gpx7,
Dnmt3a, Pax8, Sema4a, Shh, G6pdx, Aqp9, Kdm5d, Pex11b, Msh6, Gjd2, Sync, Clcnka, Hoxa2, Mtap, Patl2, Hscb, Lig1, F2rl2, Txnrd3, Hoxc4, Tmprss5, Pdlim2, Pard6g, Szt2, Gja8,
Hars1, Chrnb1, Gbe1, Krt32, Slc18a3, Wnt2b, Tat, Itga3, Hars2, Slc40a1, Vrtn, Fam170a, Cd46, Sycp3, Tlr7, Hs1bp3, Ing5, Sh2d4a, Lrrc34, Kcng1, Abcc6, ZNF559-ZNF177, Tmem160, Cop1, Folr2,
Dcst1, Sart1, Nmral1, Nod1, Wee2, Bdkrb2, Gsc, Mpz, Efhd1, Setbp1, Angptl6, Klrg2, Gpha2, Cideb, Ptprt, Hmgcll1, Ccne2, Asb11, Tsc22d4, Ctsw, Mr1, Sema5b, Kcnj14, Eras, Zfp341,
Gpn3, Wnt4, Rarres1, Aif1, Zfp503, Zfp511, G0s2, Baz2b, Myb, Cyp26b1, Calcb, Dpt, Slc6a14, Frs3, Phkg1, Wdr81, Nipal4, Mlxipl, Selenov, Rpia, C1ORF53, Pigw, Dnai7, Olig3, Elf4,
Sack1e

Down-regulated or lower (300):
Dnajc4, Pkm, Senp6, Pomgnt1, Ndel1, Maf1, Fbxw11, Grtp1, Nucks1, Eif4e2, Sidt2, Spcs1, Rrp7a, Flcn, Plagl1, Edc4, Mri1, Stk16, Card6, Tmem82, Prr12, Acad10, Ik, Suz12, Mprip,
Fubp1, Galt, Madd, Vps52, Anapc4, Elfn2, Cdk17, Wnt3a, Vti1b, Osbpl2, Rac1, Tbc1d13, Spats2, Atp5pd, Dvl1, Prokr1, Senp2, Blk, Zfp647, Tubgcp5, Tmbim6, Tmco6, Apba3, Rps3, 4833439L19Rik,
Vps37d, Ncln, Mrps27, Rpl11, Mis12, Alas1, Gapvd1, Katnal1, Atp6v1f, Spats2l, Macroh2a1, R3hdm2, Commd3, Atcay, Lztr1, Sys1, Rarg, Dync1li1, Dhx30, Zbtb8b, Calhm2, Grk6, Pmm2, St3gal4, Cpox,
Pten, Cog2, Mcrip1, Gabrb2, Arfgap3, B3gat1, Prkrip1, Isca1, FAHD2B, Herc1, Dcaf13, Armc1, Ca4, Lin37, Clic1, Ttc5, C11ORF30, Man1a2, Nudc, Zfp280d, Dhx8, Xpc, Dclk2, Nme7, Trpt1,
Psmd3, Setd3, C7ORF43, Pprc1, Armcx2, Rpl22, Kmt5b, Haus5, Lbh, Zfp207, Pdzd4, Adipoq, Sh3rf2, Enox1, Fbxl12, Cd9, Lactb2, Rhbdl1, Cilk1, Rps15, Banp, Pnma2, Kctd11, Mllt3, Ube2h,
Oxct1, Cyc1, Pa2g4, Inha, Kdm5b, Arcn1, Pla2g4e, Exosc10, Slc39a10, Nono, Eef1g, Aebp2, Med29, Arid4a, Cbx7, Exosc7, Slc38a10, Tef, Lemd2, Bcap29, Tafa3, Ext2, Mast3, Atn1, Ptges2,
Elf1, Atg13, Trafd1, Eif3m, Itgb7, Rab24, Sar1a, Hnrnpl, Tpst1, Deaf1, C12ORF10, Ptprn2, Spred1, Nedd8, Hdac7, Mccc2, Ncoa3, Ndufs4, Pcdh1, Trappc9, Ckap4, Mid1, Setd4, Tusc3, Atp6v0d1,
Mettl16, Ap3m2, Iffo2, Dnajc10, Wdr26, Flot1, Ddx24, Tm9sf3, Clstn3, 1700024G13Rik, Pank1, Atad1, Mrps16, Gabra1, Pde4dip, ZNF644, Zmynd11, Rtl6, Trub2, ZNF236, Bbs9, Agbl3, Vmac, Gga1, Atat1,
Cdc23, Tmem132a, Cirbp, Cnot10, Setx, Flad1, Slc16a13, Hbs1l, Hcfc2, C6ORF62, Plcl2, Zcchc9, Zfand6, Tmeff2, Lrp1, Sdhc, Rnasek, Sh2d5, Gramd1a, Ctsa, Rictor, Zfyve28, Elp2, Tm4sf5, Ahsa1,
Pcbp4, Mau2, Brox, Usp4, Pik3ip1, Fkbp1a, Fbh1, Pex3, Sike1, Mlycd, Gpr50, Tom1, Wdr5, Tmem222, Fbxo25, Ift38, Ubp1, Ctdspl2, Cmklr2, Cdc27, Ehhadh, Sulf2, Tdrkh, Lrrn3, Rps14,
Pecr, Dcaf12, Mfap3, Cox7a2, Derl1, Gnl2, Cybb, Mapk8ip1, Rpl13, Gsk3b, Aldh3a2, Selenom, Dolpp1, Rbbp7, Fga, Atxn7l1, Rc3h1, Slc25a23, Klhdc4, Mpv17l2, Oaf, Pcmtd2, Fam20b, Tmed7, Pigyl,
Sfi1, Tbc1d8, Npepps, Chd3, Hnrnpk, Slc1a5, Bzw1, Bbs4, Gps1, Tsnax, Mat2a, Sdccag8, Rnpc3, Esco1, Gamt, Cspg5, Cnpy4, Btg2, Apip, Snrnp70, Csf3r, Sox18, Tspyl1, Api5, KIAA1324

Gene set: rhombomere 9
